Organism: Homo sapiens
Source: Enrichr library Jensen DISEASES
Set type: genes associated with a disease
Resource: http://diseases.jensenlab.org/

Genes (20):
- ANKRD20A1 (ankyrin repeat domain 20 family member A1)
- CCDC180 (coiled-coil domain containing 180)
- CCR1 (C-C motif chemokine receptor 1)
- CLEC12B (C-type lectin domain family 12 member B)
- ERAP1 (endoplasmic reticulum aminopeptidase 1)
- GIMAP2 (GTPase, IMAP family member 2)
- GIMAP4 (GTPase, IMAP family member 4)
- HLA-A (major histocompatibility complex, class I, A)
- HLA-B (major histocompatibility complex, class I, B)
- HSPD1 (heat shock protein family D (Hsp60) member 1)
- IL12A-AS1 (IL12A antisense RNA 1)
- IL12RB2 (interleukin 12 receptor subunit beta 2)
- IL23R (interleukin 23 receptor)
- KIR3DL1 (killer cell immunoglobulin like receptor, three Ig domains and long cytoplasmic tail 1)
- KLRC4 (killer cell lectin like receptor C4)
- MICA (MHC class I polypeptide-related sequence A)
- RNF39 (ring finger protein 39)
- RORC (RAR related orphan receptor C)
- TRIM39 (tripartite motif containing 39)
- UBAC2 (UBA domain containing 2)

Gene list: Behcet's disease
